GO term: NAD binding
Species: Bos taurus
Database: Gene Ontology annotations
Description: Binding to nicotinamide adenine dinucleotide, a coenzyme involved in many redox and biosynthetic reactions; binding may be to either the oxidized form, NAD+, or the reduced form, NADH.
Identifier: GO:0051287
Synonyms: nicotinamide adenine dinucleotide binding
Parent terms: is a adenyl nucleotide binding
Child terms with annotated genes: NAD+ binding (17); NADH binding (2)
Aspect: molecular function
Evidence codes: IEA electronic annotation; ISS sequence or structural similarity

Genes annotated directly (4):
- AHCY (adenosylhomocysteinase): enables, ISS
- ALDH1A1 (aldehyde dehydrogenase 1 family member A1): enables, ISS PMID:12693930
- ALDH2 (aldehyde dehydrogenase 2 family member): enables, ISS PMID:12693930
- HPGD (15-hydroxyprostaglandin dehydrogenase): enables, ISS

Genes annotated directly: enables, IEA (27):
NDUFV1, IDH3G, AOX1, IDH3B, IDH1, SIRT3, GPD1, GAPDHS, GLYR1, ME2, IDH2, IDH3A, PHGDH, UGDH, ME1, SIRT4, ME3, AOX2, GAPDH, CTBP2, GRHPR, AOX4, CTBP1, NDUFS2, PARP1,
LOC515578, HIBADH

Further genes annotated to more specific terms (15):
SIRT1 HADH SIRT7 LOC617301 A0A3Q1LS03 SIRT2 SIRT5 ALDH1A3 UXS1 SIRT6 CRYL1 QDPR EHHADH HSD17B8 HADHA
